NDUFS2
Homo sapiens, miEAA, miRTarBase mature

microRNAs (13):
hsa-miR-199b-5p, hsa-miR-362-3p, hsa-let-7a-5p, hsa-miR-3180-5p, hsa-miR-5195-3p, hsa-miR-145-5p, hsa-miR-603, hsa-miR-940, hsa-miR-1825, hsa-miR-8485, hsa-miR-329-3p, hsa-miR-3941, hsa-miR-199a-5p
